Cholestasis intrahepatic of pregnancy
Homo sapiens, Enrichr library Rare Diseases AutoRIF Gene Lists

Set type: genes associated with a disease
Resource: https://amp.pharm.mssm.edu/geneshot/

Genes (195):
ABCA1, ABCB1, ABCB11, ABCB4, ABCC2, ABCC4, ABCG1, ABCG2, ABCG5, ABCG8, ABO, ADAMTS12, AFP, AGA, AHSG, AKR1C2, ANXA2, APOE, AQP8, ATG5, ATG7, ATP11C, ATP8B1, ATPAF1, BAD,
BAX, C3, CASP3, CASP7, CCBE1, CCK, CD1A, CD4, CD83, CDC50A, CEACAM5, CES1, CFP, CFTR, CGA, CIC, CPT1B, CPT2, CRH, CRP, CTRL, CYP17A1, CYP19A1, CYP1A1, CYP1B1,
CYP27A1, CYP3A4, CYP3A5, CYP7A1, CYP7B1, CYP8B1, DDIT4, DLL4, DTNB, ELOVL4, EMB, EPO, ERP29, ESR1, ESR2, FAS, FGF19, FGFR4, FGR, FH, FNDC5, GABRA2, GAN, GCA, GDA,
GK, GPBAR1, GPI, GPT, GRP, GSTA2, GSTM3, HADHA, HDAC3, HIF1A, HLA-A, HLA-B, HLA-C, HLA-DPA1, HLA-DPB1, HLA-DQA1, HLA-DQB1, HLA-DRB1, HLA-E, HLA-G, HP, HPRT1, ICAM1, IHH, IK,
IL10, IL17C, IL18, IL31, IL6, INS, ITCH, JAG1, JAG2, KCP, KIFC3, KIT, KRT20, KY, LCT, LDHA, LIPF, LOX, LPA, LPL, MAL, MARS1, MMAA, MMP2, MMP9,
MOK, MPI, MPO, MT-ND4, MT-ND4L, MT-ND5, MTOR, NOTCH1, NOTCH2, NPY, NR1H4, NR1I2, NR1I3, NR5A2, NUCLEOLIN, OLR1, PALM, PDHX, PGD, PGF, PGK1, PGP, PIP, PLA2G4A, PLTP,
PNPLA3, POLE, POLI, POMC, PPARA, PRDX1, PRDX3, PRDX6, PRL, PSD, PTCH1, PTS, PUM1, RASSF1, REN, RHO, SAG, SHBG, SIRT1, SLC25A13, SLCO1A2, SLCO1B1, SLCO1B3, SOCS3, SP1,
SRI, SRY, STAR, SYT7, TG, TGFB2, TJP2, TNF, TPO, TRH, TRIO, UCN, UGT1A1, VCAM1, VEGFA, VIP, VIT, VWF, YBX1, YWHAZ
